GO term: cortical endoplasmic reticulum membrane
Species: Saccharomyces cerevisiae S288C
Database: Gene Ontology annotations
Description: The lipid bilayer surrounding the cortical endoplasmic reticulum.
Identifier: GO:0160219
Parent terms: is a endoplasmic reticulum tubular network membrane; part of cortical endoplasmic reticulum
Aspect: cellular component
Evidence codes: IDA direct assay; IEA electronic annotation

Genes annotated directly (4):
- LAM4 (Lam4p): is active in, IDA PMID:40291949
- SIP3 (Sip3p): is active in, IDA PMID:40291949 | located in, IEA
- LAM1 (Lam1p): is active in, IDA PMID:40291949 | located in, IEA
- YSP2 (Ysp2p): is active in, IDA PMID:40291949
